regulation of modification of postsynaptic actin cytoskeleton (GO:1905274)
Mus musculus, miEAA, GO Annotations indirect mature

microRNAs (53):
mmu-miR-1906, mmu-miR-31-5p, mmu-miR-3082-5p, mmu-miR-5101, mmu-miR-1194, mmu-miR-1927, mmu-miR-1958, mmu-miR-141-3p, mmu-miR-149-5p, mmu-miR-124-3p, mmu-miR-532-5p, mmu-miR-183-5p, mmu-miR-1224-5p, mmu-miR-3089-5p, mmu-miR-26a-5p, mmu-miR-590-5p, mmu-miR-674-5p, mmu-miR-494-3p, mmu-miR-377-3p, mmu-miR-5104, mmu-miR-804, mmu-miR-15a-5p, mmu-miR-3065-5p, mmu-miR-21a-5p, mmu-miR-3106-5p,
mmu-miR-155-5p, mmu-miR-298-5p, mmu-miR-362-3p, mmu-miR-136-5p, mmu-miR-546, mmu-miR-1264-3p, mmu-miR-743b-5p, mmu-miR-511-5p, mmu-miR-30e-5p, mmu-miR-1195, mmu-miR-24-3p, mmu-miR-301b-3p, mmu-miR-667-3p, mmu-miR-7a-5p, mmu-miR-7b-5p, mmu-miR-340-5p, mmu-miR-9-5p, mmu-miR-1188-5p, mmu-miR-329-3p, mmu-miR-200a-3p, mmu-miR-503-5p, mmu-miR-133a-3p, mmu-miR-3473d, mmu-miR-668-3p, mmu-miR-22-5p,
mmu-miR-223-3p, mmu-miR-709, mmu-miR-5110
